Organism: Homo sapiens
Source: GeneSigDB
Tissue: Lymphoma
Study organism: Human
Platform: Custom cDNA Array
Source paper: PMID 11597333, SuppTable61

Genes (6):
- ATP6V0A1 (ATPase H+ transporting V0 subunit a1)
- BAG1 (BAG cochaperone 1)
- BIRC2 (baculoviral IAP repeat containing 2)
- BIRC3 (baculoviral IAP repeat containing 3)
- MCL1 (MCL1 apoptosis regulator, BCL2 family member)
- TNFAIP3 (TNF alpha induced protein 3)

Signature: Lymphoma_Lam01_06genes
SuppTable 6. Anti-apoptotic genes
